Organism: Dictyostelium discoideum
Source: Gene Ontology annotations
Aspect: cellular component
Evidence codes: EXP inferred from experiment; IEA electronic annotation

Genes annotated directly (4):
- aarA (hypothetical protein): located in, IEA
- vinA (vinculin A): located in, EXP PMID:21393547; IEA
- tgrC1 (IPT/TIG domain-containing protein): located in, EXP PMID:11071787; EXP PMID:15561583; EXP PMID:1577768; EXP PMID:7407916; 1 more
- talB (hypothetical protein): located in, IEA

Further genes annotated to more specific terms (46):
csaA, act11, act2, pirA, act16, ponA, act8, act15, act1, myoB, act13, act4, act22, act24, act17, act21, myoA, scrA, cad3, hspc300, act5, act9, napA, myoF, act10,
act12, forC, DDB_G0290921, act20, fip-2, porA, paxB, abiA, act14, DDB_G0288977, cadA, act3, comA, DDB_G0281499, act6, fip-1, myoD, cad2, act19, fia, act7

GO term: anchoring junction
A cell junction that mechanically attaches a cell (and its cytoskeleton) to neighboring cells or to the extracellular matrix.
Identifier: GO:0070161
Synonyms: anchoring cell junction
Parent terms: is a cell junction
Child terms with annotated genes: cell-cell junction (47); cell-substrate junction (8)
